Organism: Homo sapiens
Source: Harmonizome dataset HPO Gene-Disease Associations
Set type: phenotype
Association: gene-phenotype associations by mapping disease genes to disease phenotypes
Measurement: association by data aggregation

Genes (28):
ALMS1, ARNT2, BTK, CDKN1C, CEP57, CHD7, CRH, GH1, GHRHR, GLI2, GLI3, H19, HESX1, LEPR, LHX3, LHX4, NDN, PITX2, SEMA3E, SHH, SLC29A3, SNRPN, SOX3, STAT5B, TMCO1,
TP63, VPS13B, WASHC5

Set: growth hormone deficiency
Insufficient production of growth hormone, which is produced by the anterior pituitary gland. Growth hormone is a major participant in control of growth and metabolism. (Human Phenotype Ontology, HP_0000824)
Link: http://compbio.charite.de/hpoweb/showterm?id=HP:0000824
